Pathway: Heparin Action Pathway
Species: Mus musculus
Database: SMPDB, Enrichment Map gene sets
Identifier: SMP0000274
Note: members projected from human orthologs

Genes (21):
- Plat (plasminogen activator, tissue)
- Vkorc1 (vitamin K epoxide reductase complex, subunit 1)
- F13b (coagulation factor XIII, beta subunit)
- Plg (plasminogen)
- F9 (coagulation factor IX)
- F7 (coagulation factor VII)
- Col1a1 (collagen, type I, alpha 1)
- F8 (coagulation factor VIII)
- Fga (fibrinogen alpha chain)
- Klkb1 (kallikrein B, plasma 1)
- F11 (coagulation factor XI)
- F12 (coagulation factor XII (Hageman factor))
- F13a1 (coagulation factor XIII, A1 subunit)
- Fgb (fibrinogen beta chain)
- Serpinc1 (serine (or cysteine) peptidase inhibitor, clade C (antithrombin), member 1)
- F2 (coagulation factor II)
- F3 (coagulation factor III, tissue factor)
- F5 (coagulation factor V)
- F10 (coagulation factor X)
- Fgg (fibrinogen gamma chain)
- Ggcx (gamma-glutamyl carboxylase)
